# 500 genes down regulated by MERS infection of Calu3 cells

Organism: Homo sapiens
Source: Enrichr library COVID-19 Related Gene Sets 2021
Set type: gene sets from coronavirus studies: infection signatures, host interactors and screen hits
Resource: https://maayanlab.cloud/covid19/

Genes (475):
SLC5A3, VSIG1, UQCRC2, FXYD3, SMC1A, SYAP1, CDKN3, KLHL24, UBASH3B, CALCOCO2, SDHC, SERPINA3, SNRPD3, SLC35E2B, UQCRH, LCN2, CTSA, BTF3, MANSC1, LIPA, MDH1, TCAF1, CEBPZOS, BZW2, STOM,
DBI, MAGED2, TBCA, B4GALT4, CCNA2, CHST9, GPX2, DUT, TGM2, UBE2T, TIMMDC1, SH3BGRL, PHGDH, TPM1, ODAM, UBE2C, PDZD11, COX8A, UPK1B, CLU, NDUFB11, PRDX1, DNAJA1, RTN3, TUBGCP4,
HSP90AA1, NDFIP1, FABP5, ATP1B3, HIBCH, NYNRIN, PRDX6, GPRC5A, RSU1, OIP5, STK24, SH3BGRL3, ACAA2, PCDHGA9, NIPSNAP3A, SORT1, PTGR2, DSTN, DDT, ANXA4, PROM1, RPL7A, COX5B, UGT1A6, ID2,
AHCYL1, TRAK1, NPC2, NPTN, SCNN1A, RRM2, IDH1, SERINC3, CDCA3, FLVCR1, SEMA4G, SUMO2, SLC71A2, RCN1, DENND6A, DBNDD2, RARRES1, SRP9, RPL31, COX6B1, SRP14, ACOT7, XRCC6, PTTG1IP, PRR11,
HMGN1, PGRMC1, CCNB2, HP1BP3, GSTM3, ERICH5, ANXA9, PCYOX1, GABRP, ADH5, FAABTP, LMAN1, S100P, CENPF, SLC39A6, HLA-A, FGFBP1, IKBIP, MRPL11, CLIC1, RACGAP1, HADHA, ICMT, KIF20A, VCL,
TMSB10, RNASEH2A, SLC4A7, GSTT1, CD74, TFPI2, SCD5, METAP2, IFI30, LIPH, DDAH1, HMMR, SRI, TPM2, UBFD1, CBX3, CLDN1, GLRX5, DARS2, TSLIG1, CCNG2, HSD17B12, CEP55, STX7, CHCHD2,
SOD1, LRP11, HOXB6, CKS2, RTF1, SERPINB6, GMPR2, ARPIN, ARPC3, ADGRF1, ANAPC16, PAM, GDI2, FTH1, MGST1, CD24, SPCS1, RPL30, TIAL1, EXOC4, SKA2, HACD3, BCKDHB, ZNHIT3, ANP32B,
SSBP1, S100A14, BCL7C, LACTB2, LXN, RMI2, ANP32A, HELLS, ADGRG6, NEMP1, TMEM50A, CCT4, SLC41A3, CENPU, IGFBP3, ITGB6, MYO1D, PEBP1, ITM2B, PSMA6, FH, CSN3, BCAS1, TOMM7, PRKAR2A,
CHEK1, GDE1, CD63, SEC11A, TPGS2, MRFAP1, SLC1A1, VAMP3, IMP3, B2M, APP, NPNT, GPC4, BPNT1, MSL3, BUB1, CD99, HSD17B4, ATP1B1, XTBD1, CETN2, NME2, ERBB3, MVD, PLP2,
KHK, LYZ, AHSA1, XRCC5, GTSE1, NUP85, NAALADL2, TNFRSF21, CORO1C, HECA, NONO, ALDH7A1, HSD17B11, PRDX3, NMI, ZCRB1, POLR2L, DYNLL1, CLDN2, MRPS6, GLO1, DYNLRB1, RNASEH2C, PDK4, NNT,
LEFTY1, BCAM, FUBP1, APOBEC3C, PSMA2, TMEM97, CSTB, GBP3, CYSTM1, CHCHD3, CD59, PRSS12, NDUFV2, COX7C, NIPSNAP1, ELOVL5, CALB2, CDS2, LDHB, F11R, NEK2, EIF3H, HNRNPAB, THOC7, BRK1,
PARVA, APLP2, ESD, FAM162A, PUDP, LASP1, ASF1B, NDUFB6, AURKA, DYNLT1, CD9, FDPS, KLHDC3, S100A6, VEGFB, TMEM14C, LAPTM4A, SLC44A4, GALNT11, LIMD1, GALNT3, SCAMP1, VKORC1, BMP8B, PGK1,
FBXO2, PNMA2, RPS24, TACSTD2, PCBD1, SEMA3G, TMEM230, GNE, SEL1L3, EMP1, TMEM14B, CAP1, PALMD, TMBIM6, KDELR2, MFSD6, CAPG, CAPZA1, EIF4H, NIT2, NDRG1, MFSD1, ACSS2, RAB8A, CDH1,
OCIAD1, ATP6AP2, VBP1, HMGB2, WDR1, PFKFB4, ORMDL2, GM2A, ENPP5, S100A10, RBBP4, CTDSPL, MFGE8, YWHAQ, PEG10, WLS, SUN1, ACAT2, TPX2, PSMB9, PTGES3, GSDMD, RPS27L, GLUD1, RECQL,
LMNB1, LRRC45, WDR48, HINT1, TSPAN3, TIMP2, ERAP2, P4HA1, PRTFDC1, MRPL30, SAP18, OAZ2, ATP6V0E1, CHCHD1, ZNF185, VANGL1, PAIP2, MMP7, GRN, SPC25, GLRX, RBBP7, SPP1, PDSS2, RPL39,
G6PD, FAM107B, SNRPB2, WDHD1, XXYLT1, SRSF2, PYGL, PRCP, MIMS2, GABARAPL2, MAVS, IARS2, RFT1, ACAT1, CENPA, FIS1, KIF23, GPM6B, TUBA1B, TUBA1C, PXYLP1, PDLIM5, GNS, ERP44, DPYSL2,
OAT, HLA-C, BRCA1, GJA1, ORAI3, EIF3L, ADK, CRTAP, HSPE1, NQO1, RPL14, APEX1, ACBD5, DYNLT3, AKR1B10, LCP1, EHD2, LAMA3, CHRNA5, GSTP1, SMS, TSPAN8, DECR1, BRCC3, TMEM87B,
FITM2, ALDH9A1, RHOA, RPL15, SPC24, SLC2A12, GMDS, GSTK1, GAS2L3, CTSL, PLSCR1, PDCD4, HEXB, TPM4, GINS4, DHFR, SERINC5, FBXO25, MYL12B, MTCH2, LEPROTL1, FMR1, KIAA1143, HLA-DMB, PLEKHB2,
CPNE3, IDH2, GBP2, CAV1, NUDT15, TMEM248, FAM81A, BACE2, CREG1, PBX1, OSMR, PAICS, COX7B, NDUFB4, NUDT21, CD44, PPARA, ELOVL6, CALM1, MICU1, SLBP, NUP43, NDUFB5, DLGAP5, STMN1
